absent type II pneumocytes
Mus musculus, Mouse Genome Informatics, Mammalian Phenotype annotations of single-gene genotypes

absence of the granular and roughly cuboidal cells typically found at the alveolar-septal junction that modulate the fluid surrounding the alveolar epithelium by secreting and recycling surfactants, and also contribute to tissue repair and can differentiate after injury into a type I pneumocyte; type II cells cover a much smaller surface area than type I cells (less than 5 percent), but are much more numerous and contain lamellar bodies on the apical surface where surfactant is stored

Identifier: MP:0010812
Synonyms: absent AT2; absent ATII; absent Cuboidal type II cell; absent granular pneumocytes; absent Great alveolar cells; absent Lung type 2 cells
Parent terms: is a decreased type II pneumocyte number

Genes whose perturbation gives this phenotype (3):
- Lyz2 (lysozyme 2): Lyz2<tm1(HBEGF)Mtka>/Lyz2<+> PMID:17404282
- Nkx2-1 (NK2 homeobox 1): Nkx2-1<tm1Shk>/Nkx2-1<tm1Shk> PMID:10208743
- Tcf21 (transcription factor 21): Tcf21<tm1Jrt>/Tcf21<tm1Jrt> PMID:10572052
